Organism: Homo sapiens
Source: miEAA, miRWalk Pathways mature

microRNAs (128):
- hsa-let-7a-5p
- hsa-let-7b-5p
- hsa-let-7c-5p
- hsa-let-7d-5p
- hsa-let-7e-5p
- hsa-let-7i-5p
- hsa-miR-100-5p
- hsa-miR-103a-3p
- hsa-mir-106a
- hsa-mir-106b
- hsa-miR-106b-5p
- hsa-miR-107
- hsa-miR-10a-5p
- hsa-miR-10b-5p
- hsa-miR-122-5p
- hsa-miR-1226-3p
- hsa-miR-124-3p
- hsa-miR-125a-5p
- hsa-miR-125b-5p
- hsa-miR-126-3p
- hsa-miR-1271-5p
- hsa-miR-128-3p
- hsa-miR-1296-5p
- hsa-miR-133a-3p
- hsa-miR-133b
- hsa-miR-138-5p
- hsa-miR-139-5p
- hsa-miR-141-3p
- hsa-miR-143-3p
- hsa-miR-144-3p
- hsa-miR-145-5p
- hsa-miR-148a-3p
- hsa-miR-148b-3p
- hsa-miR-149-3p
- hsa-miR-149-5p
- hsa-miR-150-5p
- hsa-miR-152-3p
- hsa-miR-155-5p
- hsa-miR-15b-5p
- hsa-miR-16-5p
- hsa-miR-17-5p
- hsa-miR-181b-5p
- hsa-miR-182-5p
- hsa-miR-183-5p
- hsa-miR-184
- hsa-miR-185-5p
- hsa-miR-18a-3p
- hsa-miR-18a-5p
- hsa-miR-18b-5p
- hsa-miR-191-5p
- hsa-miR-192-5p
- hsa-miR-193b-3p
- hsa-miR-194-5p
- hsa-miR-196a-5p
- hsa-miR-197-3p
- hsa-miR-19a-3p
- hsa-miR-19b-3p
- hsa-miR-205-5p
- hsa-miR-20a-5p
- hsa-miR-21-5p
- hsa-miR-214-3p
- hsa-miR-215-5p
- hsa-miR-216a-5p
- hsa-miR-217-5p
- hsa-miR-22-3p
- hsa-miR-221-3p
- hsa-miR-222-3p
- hsa-miR-223-3p
- hsa-miR-23a-3p
- hsa-miR-23b-3p
- hsa-miR-24-3p
- hsa-miR-25-3p
- hsa-miR-26a-5p
- hsa-miR-26b-5p
- hsa-miR-27a-3p
- hsa-miR-27b-3p
- hsa-miR-296-3p
- hsa-miR-29a-3p
- hsa-miR-29b-3p
- hsa-miR-29c-3p
- hsa-miR-302a-3p
- hsa-miR-302b-3p
- hsa-miR-302c-3p
- hsa-miR-302d-3p
- hsa-miR-30a-5p
- hsa-miR-30c-5p
- hsa-miR-32-5p
- hsa-miR-320a-3p
- hsa-miR-326
- hsa-miR-330-5p
- hsa-miR-331-3p
- hsa-miR-335-5p
- hsa-miR-33a-5p
- hsa-miR-346
- hsa-miR-34a-5p
- hsa-miR-374b-5p
- hsa-miR-376a-3p
- hsa-miR-376c-3p
- hsa-miR-383-5p
- hsa-miR-3929
- hsa-miR-423-3p
- hsa-miR-423-5p
- hsa-miR-425-5p
- hsa-miR-451a
- hsa-miR-484
- hsa-miR-494-3p
- hsa-miR-497-5p
- hsa-miR-504-5p
- hsa-miR-519a-3p
- hsa-miR-519c-3p
- hsa-miR-519d-3p
- hsa-miR-605-5p
- hsa-miR-615-3p
- hsa-miR-615-5p
- hsa-miR-652-3p
- hsa-miR-657
- hsa-miR-671-5p
- hsa-miR-7-5p
- hsa-miR-708-5p
- hsa-miR-744-5p
- hsa-miR-877-3p
- hsa-miR-877-5p
- hsa-miR-9-5p
- hsa-miR-92a-3p
- hsa-miR-93-5p
- hsa-miR-96-5p
- hsa-miR-98-5p
- hsa-miR-99a-5p

microRNA set: P00033 Insulin IGF pathway protein kinase B signaling cascade
